# hsa-miR-1184

Organism: Homo sapiens
Source: Harmonizome dataset TargetScan Predicted Nonconserved microRNA Targets
Set type: microRNA
Association: target gene-microRNA associations predicted using nonconserved miRNA seed sequences
Measurement: association by computational motif search

microRNA 1184-1. microRNAs (miRNAs) are short (20-24 nt) non-coding RNAs that are involved in post-transcriptional regulation of gene expression in multicellular organisms by affecting both the stability and translation of mRNAs. miRNAs are transcribed by RNA polymerase II as part of capped and polyadenylated primary transcripts (pri-miRNAs) that can be either protein-coding or non-coding. The primary transcript is cleaved by the Drosha ribonuclease III enzyme to produce an approximately 70-nt stem-loop precursor miRNA (pre-miRNA), which is further cleaved by the cytoplasmic Dicer ribonuclease to generate the mature miRNA and antisense miRNA star (miRNA*) products. The mature miRNA is incorporated into a RNA-induced silencing complex (RISC), which recognizes target mRNAs through imperfect base pairing with the miRNA and most commonly results in translational inhibition or destabilization of the target mRNA. The RefSeq represents the predicted microRNA stem-loop. [provided by RefSeq, Sep 2009] (NCBI Entrez Gene Database, 100302111)

Genes (654):
IL16, ALDH1A3, MYO7A, SAMD7, ELMO3, S1PR3, TNNT3, CFAP161, VAV3, KIFAP3, ZNF880, HLTF, AMOT, MRPL48, NUDCD1, NUDT13, BCL2L11, CTNND1, LRRC59, TMEM67, TRADD, VPS13C, ERVMER34-1, KIF3B, ADAM7,
HEATR1, COL24A1, C9orf163, KRI1, SLC9C1, AREL1, KCTD21, EML6, IFT140, SIX4, ATG12, PGAM4, NCMAP, EGFL8, CLYBL, RPTOR, EMILIN3, ADGRE5, CASP3, BPI, ZNF862, TP63, TMCC1, MTMR11, ASB1,
ZNF223, TRPM2, IL17C, NR4A1, VSIG10L, LINC01587, FBXO17, MEIG1, PSMB5, PIK3R1, ADH7, GCC1, EVC2, ZC3H7A, EIF2B5, ACTC1, CDCP2, CADPS, GRAPL, SLC26A7, RPS24, NTNG1, RCC1, ARV1, ALDH3B2,
TMPRSS13, HARS2, MTNAP1, PRCD, POPDC2, NGB, RAB40B, HMG20A, MPI, OLR1, ADH6, CXCL1, KIR3DL2, LAMC1, ETV6, GABBR2, KAZN, TLN1, ENKD1, ZNF782, ABRAXAS2, AQP3, P4HTM, PSMF1, CXCL2,
LIMCH1, CFAP77, YIPF3, KIR2DL4, CDRT4, RUSC2, ILF3, CACUL1, MTMR10, ELOVL2, KCNJ5-AS1, ZNF322P1, SNX22, TAP1, SPATS2, TAP2, ZNF322, KRT6B, SOS1, VEGFD, KANSL1L, TBC1D32, IGFBP2, MCMBP, STC1,
ITGBL1, MYO9B, TSPEAR, GDF10, SLC15A4, ECM2, TACR2, PPP2R2C, FAM221B, TBC1D4, SLC60A1, ZNF607, SLK, KLHL17, KLHDC8A, PRDM11, URB1, LRRK2, JMY, ADAM12, ITK, UNC5B, MLXIP, PATE4, LZTS2,
FAM180A, ARHGEF3, CPTP, ADM2, TTYH2, ZNF175, SUPT7L, TNFRSF19, SNAP47, GATAD2A, UBE3B, RBPJL, THEMIS2, BCAM, DLG2, DMRTA2, GPSM1, SGSM3, RRM2B, SETD4, TPD52L2, LINGO4, ADPRS, HEY2, RUSF1,
DDI1, SMC1A, UBE2D4, BECN1, RNF213, USP20, NUDT8, ACCS, LRPAP1, GGT6, MRS2, CNTNAP5, SORCS3, MIS18BP1, SMIM21, CAMK2G, FGFRL1, ZMIZ2, OLFM1, NFKBID, ERLIN2, ARFIP1, SELP, RIC1, ZMAT3,
C2CD2, SPAG16, SVOP, ANO10, RPL22L1, PRKAG3, CAVIN1, MAP4K3, PIF1, ERVFRD-1, TAF9B, PTGDR2, TMEM215, SNX21, DDX19A, DDC, ORMDL2, YWHAZ, ATP2B3, LINC02875, AAGAB, DCTD, PAK6-AS1, CYB5B, COX15,
RPS6KA6, KLHDC7A, ZNF48, CEACAM5, TINAGL1, CIAPIN1, WFS1, ZNF483, TMEM234, GPN2, DRAXIN, PROM2, TATDN2, XXYLT1, ZNF217, GNG4, NHS, TRIM9, RALBP1, PSMD2, YAF2, NFATC2IP, PAQR8, WNT4, ICMT,
AGO4, TM9SF3, PLEKHH2, KRTAP10-2, RFC3, REEP2, KRT6C, PTPMT1, TRAPPC8, TREML2, ZCCHC2, TOMM34, BCL2, ISY1, POFUT3, FAM9C, CCDC191, TECPR2, ENDOD1, NUP188, SLC38A5, GPC2, CELF4, SEPTIN5, CD96,
MBP, B3GNT3, ALDH5A1, CHD2, SLC6A5, RCOR3, RNF8, RNF114, MMAB, UBALD2, YBEY, B3GALT4, STPG4, TRANK1, VAX1, NUMB, SORCS2, SCN7A, TNFRSF11A, EFHC1, SBNO1, NINJ1, CRLS1, PPP1R3B, TMEM200B,
SLC9A8, INSR, NPPA, IGFBP3, BIRC7, KRTAP10-9, TYK2, ZNF662, SEC14L4, COL26A1, DUOX2, IL4R, RSPO2, ROCK2, ASB16, CDS2, PLCG1, ERRFI1, IDE, MTHFD1L, COG5, SOX12, DCP1A, GOLGA6B, IL17REL,
HERC4, KIF2B, GFOD1, PAQR7, ENTPD3, TMPRSS4, MYBL1, LCP1, AP5Z1, OBSCN, MCRIP1, GPR45, CCR6, GOLGA6A, DZANK1, PPP1R13B, MBL2, KIF13B, C17orf75, UPK3BL1, UNC119B, SMARCA5, P3H1, MRPL23, UTY,
SLA, TRIM62, OPN3, HOXA7, JPH2, BPHL, DYNAP, MED13, CAPN12, UFC1, RNPS1, MTR, PTPRN2, SFXN5, TNFSF10, USP15, KCNJ11, WNT5B, ALG13, MAP3K4, ZNF382, LRRC32, PAK3, CBL, MBOAT1,
NDRG4, RAN, SACS, TGOLN2, CAMTA1, SIM2, HUS1, CGREF1, AIM2, SFTPB, DISC1, LARP4B, RSRC2, GDF6, CORO6, DST, AADAT, FNDC10, SLC11A1, SEPTIN6, ESRP1, SPRED2, ODF2, BBIP1, PPIAL4A,
TMEM268, SRSF10, CAPRIN1, SSC4D, KCNB1, MBNL2, STK10, UQCC1, VPS18, TVP23C-CDRT4, PPIAL4E, TYW5, TLK2, DDX18, SPTB, RAD51, IL36R, JADE1, PDP1, PDS5B, TMEM221, ARL8A, NQO1, STX5, MYEOV,
GCC2, SMIM8, PPIAL4D, PPIAL4G, VDAC2, PPIAL4F, FBXL18, LCN15, TRAM2, ZNF480, CHRM5, CACNG4, XYLT2, SCD5, NBPF3, NFIB, SYS1, BCAS3, UBR7, PPIAL4C, NPY2R, UBE2V2, TNIP3, FAM149B1, TMEM37,
NR2C2, FCGR2B, ZNF80, UQCRQ, DGCR6L, RIMKLA, SHPK, SLC40A1, GNPNAT1, SKA1, MED9, PRRG1, RHOBTB1, NEDD4, SHISA6, TSPAN17, GABRR1, LYSMD2, SLC22A3, SORT1, EMP2, CLIC6, ARSD, ARHGEF39, SCN5A,
ORC4, CASP2, ASPG, NOL4L, PRR18, IFNL1, SLC30A9, FAM131B, LUC7L2, CNPY2, ZNF800, RGPD5, EPPIN, IMPG2, TRIM45, GOLGA6D, RGPD6, FBXO32, RGPD4, ANKIB1, RGPD8, PCGF3, MFSD8, MRPS25, SAMD13,
MAP9, TAF1C, MACROD2, YIPF5, MXRA5, TIFA, TMEM185A, TSR3, FAM78A, GRIA4, RADX, C1QTNF2, ARL13B, ERG, IRF6, MID1, AGFG2, ATG16L1, C21orf58, LDLRAP1, MGST3, ACTR1A, ALKBH4, CALML3, SLITRK4,
MPP2, FBXO34, CYP1A1, FLJ45513, ACTBL2, AP2A2, SLC39A9, SLC2A14, ASCC3, PRODH, MBTPS1, ZSCAN22, HGF, TTC4, SESN2, PSEN2, ZNF14, TCEANC2, HECW1, CCNO, PTPRD, WDR20, WHAMM, NHSL3, ZNF517,
ST20-MTHFS, B3GALT1, LRRC75A, NPAS2, ARSI, C20orf202, FRMD8, TACR1, MYOM1, PPDPFL, H2AZ2, DERL3, FAIM2, ITPRIPL2, ZXDB, DHX38, HEYL, CTPS1, PPP4R1, PLPPR1, HTR2A, TSN, HTR3B, FLCN, MTHFS,
PFN2, SHLD2, GRK2, GTF2F1, JAG1, MLIP, PGP, TBC1D16, ZDHHC14, RAB22A, SCARA3, TMCO1, ATP6V1B2, MCF2L, RFC1, SNED1, CDK2, TOR4A, SYNJ2, BRD9, ACIN1, AADACL3, KDM4A, AEBP1, ASAP2,
MAN2A2, CDKN2B, C1QL1, RPL31, RNF216, ZNF875, SEPTIN3, SPRR2B, RBMX2, SIRT3, SPRING1, LPIN3, TECRL, GGA2, NKPD1, KCTD2, COL5A2, PTPRG, ADPRHL1, PALM2AKAP2, NSD3, RBP7, PCDHA9, FADS1, MC2R,
HNRNPU, EPS8L1, PIK3AP1, ZC3H12D, ZNF786, FBXO24, ESR2, PDLIM1, LHX3, CYP27C1, ATP2C2, P4HA2, BIRC5, TMEM41A, KLHL27, ACTR2, CNTNAP1, FARP1, ALOX12, ACSL4, RCL1, USP47, CD1D, NOTCH4, PTGES,
HJV, FCGR2A, ZNF770, PLSCR3

Link: http://www.targetscan.org/cgi-bin/targetscan/vert_70/targetscan.cgi?mirg=hsa-miR-1184
